GO term: aluminum cation transport
Species: Arabidopsis thaliana
Database: Gene Ontology annotations
Description: The directed movement of aluminum (Al) ions into, out of or within a cell, or between cells, by means of some agent such as a transporter or pore.
Identifier: GO:0015690
Synonyms: aluminium ion transport; aluminium transport; aluminum transport
Parent terms: is a metal ion transport
Aspect: biological process
Evidence codes: IMP mutant phenotype

Genes annotated directly (1):
- BCB (blue-copper-binding protein): acts upstream of or within, IMP PMID:11706174
